Gene set: negative regulation of NF-kappaB transcription factor activity
Species: Homo sapiens
Database: Harmonizome dataset GO Biological Process Annotations 2025
Description: Any process that stops, prevents, or reduces the frequency, rate or extent of the activity of the transcription factor NF-kappaB. (Gene Ontology, GO_0032088)
Link: http://amigo.geneontology.org/amigo/term/GO:0032088
Set type: biological process
Association: gene-biological process associations from curated gene annotations
Measurement: association by literature curation

Genes (66):
NLRC5, PYCARD, CYLD, ZC3H12A, RBCK1, GFI1, DNAJA3, COMMD6, TCEAL7, TRIM37, PRMT2, CMKLR1, RWDD3, TMIGD3, COMMD1, PTGIS, AIM2, FOXP3, SIRT1, SPI1, BCL3, ADORA3, BMP7, PYDC1, ZNF675,
PYDC2, PARP10, CDK5RAP3, CHORDC1, USP7, DAB2IP, NFKBIA, TRIM40, ITCH, BRMS1L, NLRP12, TAX1BP1, ACOD1, NWD1, PKHD1, HAVCR2, MTURN, ARRB1, COMMD7, SETD6, NFKBIL1, ERBIN, NLRP2B, TRAF3, OTULIN,
TRIM21, TNFAIP3, CHUK, CACTIN, ARRB2, LRRC14, IRAK3, FOXJ1, CD200, SIVA1, NLRC3, PPP2CB, PSMD10, CYP1B1, ANXA4, UFL1
